iron import into the mitochondrion
Dictyostelium discoideum, Gene Ontology annotations

The process in which iron is transported from the cytosol into the mitochondrial matrix.

Identifier: GO:0048250
Synonyms: mitochondrial iron cation transmembrane transport; mitochondrial iron transport
Parent terms: is a iron ion transmembrane transport
Aspect: biological process
Evidence codes: IBA biological aspect of ancestor; IEA electronic annotation; ISS sequence or structural similarity

Genes annotated directly (1):
- mcfF (mitochondrial substrate carrier family protein): acts upstream of or within, ISS | involved in, IBA; IEA
